Organism: Homo sapiens
Source: Harmonizome dataset GO Biological Process Annotations 2023
Set type: biological process
Association: gene-biological process associations from curated gene annotations
Measurement: association by literature curation

Genes (10):
POLD3 POLD2 CDA TYMS DCK PNP POLL ADA TERT POLD1

Gene set: nucleobase-containing compound biosynthetic process
The chemical reactions and pathways resulting in the formation of nucleobases, nucleosides, nucleotides and nucleic acids. (Gene Ontology, GO_0034654)
Link: http://amigo.geneontology.org/amigo/term/GO_0034654
